# Tachycardia, Ventricular

Organism: Homo sapiens
Source: Harmonizome dataset CTD Gene-Disease Associations
Set type: disease
Association: gene-disease associations by manual literature curation
Measurement: association by literature curation

Genes (768):
KCNJ2, CASQ2, SCN5A, LMNA, NOS3, RYR2, EPO, NPPB, TNNT2, KCNH2, TNF, SLC22A2, REN, FOS, ABCB1, CASP3, MAPK1, CYP3A4, MAPK3, IL6, CAT, CYP2D6, IL1B, BAX, BCL2,
NPPA, AGT, NOS2, NPY, JUN, ADRB1, CALCA, CYP1A2, PRL, SLC22A1, DRD2, PTGS2, EGR1, VEGFA, ADRB2, BDNF, EDN1, HMOX1, NUPR1, TH, EGFR, CCL2, CASP9, SLC2A3, INS,
TGFB1, POMC, CRH, RELA, IL10, GSTP1, IFNG, TP53, AKT1, DRD1, ATP2A2, GFAP, CASP7, DEPP1, SLC22A3, NR3C1, MMP9, CXCL8, ALDH1A1, CASP8, NFKB1, MMP2, CYP2E1, BCL2L1, SOD1,
CYP2C9, INHBE, ICAM1, ASNS, IL4, MPO, SOD2, CREB1, ADRB3, HCN4, CCL3, FAS, TNFRSF1A, NFKBIA, CCND1, MYC, CYP1A1, IGF1, SERPINA3, MAPK8, WIPI1, S100A9, MAOA, ASAH1, CLU,
NR4A1, LSS, COL1A1, GSK3B, PPARGC1A, RAC1, FN1, MAPK14, FABP1, TAGLN, MYH7, ARRB2, ABCC3, IL1A, PRKCE, HMGCS1, TIMP1, HPN, ABCB11, ADRA2A, DDIT3, NGF, MAP2K1, GNAS, FOSB,
STAT3, JUNB, CCND3, PRKCD, AVP, FKBP1B, NR0B2, ADRA1B, CYP2B6, SREBF1, BNIP3, CREM, NR1I2, CYCS, FNDC4, DUSP1, HTR1A, APP, ABCG2, UCP1, TAC1, ABCC1, MAP2K2, CFLAR, CYP3A5,
PARP1, IL2, HSPA5, G6PD, ANXA1, CYP2C19, CDKN1A, RAMP2, GJA1, GDPD3, EDNRB, CTNNB1, ADORA1, LEP, PHYH, NOS1, SLC22A5, IL12B, HSPD1, ADRA1D, STAR, SERPINE1, GABRA1, HIF1A, S100A8,
TNFSF10, APAF1, SLC2A1, CYBB, MSMO1, CDK1, CCL5, TIMP2, EIF2AK3, KCNE1, VCAM1, MAPK9, ABCC2, TNFRSF10B, OXT, APOE, TLR4, PPARG, PER2, PKLR, COL3A1, SPP1, PPARA, HTR2C, CDK2,
EIF4EBP1, ATF3, KCNQ1, CNR1, NCF1, ODC1, TNFAIP6, LDLR, CTSB, PER1, LBP, HSPB1, CASP6, CHRNA4, GPX1, STMN1, MAOB, ADA, SELL, ADORA2A, LHB, ITGB1, CAV1, HPCA, AP1S1,
ACTA2, HRH1, GAL, RB1, IL18, FOSL1, SQSTM1, SULT1A1, SCD, COL1A2, CXCL1, BCL2L11, ARC, PECAM1, TXN, GABRB1, DFFA, ALDH2, BDKRB2, VIM, HMGCR, ADCY5, FGF2, FASLG, PCNA,
SLC8A1, CEBPB, PPP1R15A, RAPGEF4, ITGA2, LDHB, HOMER1, MT1A, FDFT1, CYP2C8, SQLE, PRDX2, CDKN1B, UCHL1, CDKN2C, ABCA1, SGK1, EDNRA, IKBKB, ALB, CDK4, CES2, ACO2, RPS6, PRKCA,
IL12A, CASP2, GSTT1, LCN2, ATP1A1, NBN, PLA2G4A, RGS2, CKM, SLC9A1, CYP1B1, PPP3CA, PENK, PKM, PRKCB, CCN2, BID, TNFRSF11B, NREP, SLC29A1, RBL2, GOT2, GAD1, EGF, RHOA,
PTK2, GAPDH, H2AX, CYBA, GSTM1, CTSD, NR1I3, CP, TRAF2, ABCC6, CASP1, BIRC5, RRM2, ANGPTL4, RYR3, MCL1, GABBR1, ABCC4, MBP, GRIN2B, FMO1, GADD45A, AKT2, ADRA1A, KCND2,
KCNA5, CTSL, OAT, BAK1, LTBR, KCNJ11, SOCS3, CYC1, FASN, EGR2, LPL, SLC22A4, PPP2CA, GSTO1, LOX, MMP13, CAMK2A, GUSB, G6PC1, NCF2, F3, CX3CL1, CXCL10, ERP29, GABRB3,
ECE1, RPS27A, SP1, MKI67, SPTAN1, ATF4, HSPB6, ID2, PTGS1, GK, ERBB4, TNFSF11, LDHA, CFTR, TF, GLUL, CD36, CD44, VCAN, MYH6, PLAT, IGFBP2, MMP3, HTR2A, GCLC,
S100A4, RPS6KB1, NEFH, EPHX1, ADM, CAPN1, KLF4, HMGB2, HSP90AA1, BCL6B, XDH, FOXO1, TSC22D3, ATP5F1A, ACHE, FANCD2, TFRC, DNAJB9, CITED2, GH1, IL13, GRK2, XIAP, CAMK4, CSRP3,
F2, CCN1, UGT2B17, UGT1A1, ANGPT2, TIMM17A, DES, INSR, CHEK2, IL1RN, NRG1, PRLR, HMGB1, PLCB1, KDR, TGFB2, TK1, CASP4, CYP2J2, NTF3, KLF5, ME1, MTOR, FKBP5, HSPA1A,
CAPN2, PAICS, GUCY1B1, HAL, PLCG1, BMP4, POR, GRIA2, ACTG2, CHRNB2, EP300, ATP6V1B2, SLC2A2, PPP1R1B, CES1, GATA3, CCNE1, XBP1, ENO1, GNAI2, CRP, PLAUR, E2F1, SPARC, AGTR1,
HGF, AHR, SELP, GSTM3, CHEK1, HSPA8, CXCL2, ACTB, VIP, CPT1A, HSPA4, GRINA, PPP1CB, NUCLEOLIN, DPYSL3, CYP11A1, CALR, PTEN, ARG1, BAD, THY1, GRIN1, IGF1R, TPI1, ECHS1,
ACE, XRCC5, SERPINB2, STAT1, KLHL24, SC5D, ENO3, KCNMA1, PHLDA2, CXCL5, ANXA3, UNG, GSR, ST13, SYK, THBS1, BBC3, AIFM1, EPHX2, ANXA2, FHL1, PYGL, OPRK1, HRAS, DUSP8,
FANCI, CKB, PDE4B, CACNA2D1, MKNK2, VCL, ACACA, CMTM6, TMBIM1, BECN1, PLAU, POU5F1, SLC6A2, ADIPOQ, CD40LG, NES, ACTA1, ID1, TNFSF14, KCNJ4, DLAT, UBB, CCNB1, HLA-F, NFE2L2,
DNMT1, NOX4, ITGAM, SRGN, SCT, NRP1, SLC14A2, CFD, GATA4, EIF5, CTSK, GPAT3, IGFBP3, TRPV1, AFP, RGS4, FCGR2B, SESN1, CCNF, THNSL2, EIF4A2, INSIG1, SLC2A4, BIRC3, UBC,
OPRM1, BRCA1, HSPA1B, ADORA3, GABRA2, IRF9, EIF2A, GAST, MAPK4, PLCD1, MMP14, ITGB2, GABRB2, LIPC, FLT1, MAP2, GRIA1, CASP12, PGD, PAFAH1B1, GRM1, HERPUD1, BNIP3L, TBX21, CACNA1I,
MRPS18B, FGFR2, GTF2H3, TAT, UGDH, MAP1B, NFATC4, SLC22A7, TMPO, ABCC5, CCNA2, NQO1, PDK4, ORM2, RBBP4, CAMK2D, CDC25A, FOSL2, GADD45G, IGFBP1, KRAS, PPP1R2, DKK1, SRM, GCLM,
JUND, CD34, TOP2A, EEF1A1, PHGDH, SCARB1, CD14, TRAF5, ANGPT1, S100B, SCNN1A, CD38, TEX261, FABP4, UCP2, CSNK2A1, PDE4A, ACADL, ATP1A3, SFTPB, MAP3K5, HSD17B4, NR3C2, CYP2A6, IL33,
OAS1, TANK, SYN2, ESR1, CA2, E2F4, NOL3, RND1, MGLL, FADD, ADRA2C, TNNI3, ALAS2, GPX2, PHB1, HMOX2, PPP1R12A, AK4, HNRNPA2B1, AMFR, NPPC, CYP26A1, GABRA4, ETFDH, KNG1,
HSF1, RNASE4, S100A11, ACACB, TGFB3, TGFA, ATP5F1E, ARRB1, DUSP6, ATF5, MDM2, CYP24A1, TLR2, CCNG1, EIF4B, TYMS, HDAC1, ENPP2, ECI1, LIF, SLC1A2, GSN, CEBPA, PLCL1, MYO5A,
HSDL2, GRM3, ABCC9, CTTN, TCF7L2, G0S2, OLR1, SDC2, IRS1, CDH1, DRD3, ALDOA, CDC6, SRXN1, HNRNPDL, LGALS8, TFAP2A, NDRG2, AQP4, CCNB2, SIRT1, CYP4B1, TGIF1, COMT, ITPR1,
PPP2CB, SULT1A3, NT5E, GABRG2, NT5C1A, TRPC3, CASP10, DCAF8, METRN, NDUFS1, EIF2S1, GGT1, GRIN2A, ACADM, KITLG, PIR, ISG15, DCT, NAB2, CCNC, NPY1R, ETFB, CALM2, NPTXR, KLK8,
PLCB3, ADRA2B, CLEC11A, EIF1AX, AGPAT4, PGK1, COL18A1, INHA, TOP2B, HIGD1A, IDI1, INHBA, CD74, FSHB, F2R, AREG, LAMB1, GRB14, KCNJ8, CHI3L1, KLK1, MRAS, RAD17, HSPB3, CBR3,
HDC, CRYAB, SLC1A3, PRKDC, CFL1, ALAS1, PCK1, ELK1, MYL9, CDKN2A, CXCR4, PDPK1, NME2, PALLD, MMP1, FBXO32, FBP1, ANXA4

Link: http://ctdbase.org/detail.go?type=disease&acc=MESH:D017180
